# NLRP3 inflammasome complex

Organism: Danio rerio
Source: Gene Ontology annotations
Aspect: cellular component
Evidence codes: IBA biological aspect of ancestor; IDA direct assay

An inflammasome complex that consists of three components, NLRP3 (NALP3), PYCARD and caspase-1. It is activated upon exposure to whole pathogens, as well as a number of structurally diverse pathogen- and danger-associated molecular patterns (PAMPs and DAMPs) and environmental irritants. Whole pathogens demonstrated to activate the NLRP3 inflammasome complex include the fungi Candida albicans and Saccharomyces cerevisiae, bacteria that produce pore-forming toxins, including Listeria monocytogenes and Staphylococcus aureus, and viruses such as Sendai virus, adenovirus, and influenza virus.

Genes annotated directly (3):
- si:dkey-10c21.1 (si:dkey-10c21.1): part of, IBA
- pycard (PYD and CARD domain containing): part of, IDA PMID:31852739; IBA
- nlrp3 (NLR family pyrin domain containing 3): part of, IDA PMID:31852739

Identifier: GO:0072559
Synonyms: NALP3 inflammasome complex
Parent terms: is a canonical inflammasome complex
